Organism: Mus musculus
Source: Rat Genome Database Pathway Ontology annotations
Evidence codes: ISO sequence orthology; TAS traceable author statement

Genes annotated directly (7):
- Gfpt1 (glutamine fructose-6-phosphate transaminase 1): ISO PMID:15466941
- Gnpnat1 (glucosamine-phosphate N-acetyltransferase 1): ISO PMID:15466941
- Gpi1 (glucose-6-phosphate isomerase 1): ISO PMID:15466941
- Oga (O-GlcNAcase): ISO PMID:18445751
- Ogt (O-linked N-acetylglucosamine (GlcNAc) transferase (UDP-N-acetylglucosamine:polypeptide-N-acetylglucosaminyl transferase)): TAS PMID:18445751; ISO PMID:15466941
- Pgm3 (phosphoglucomutase 3): ISO PMID:15466941
- Uap1 (UDP-N-acetylglucosamine pyrophosphorylase 1): ISO PMID:15466941

Pathway: hexosamine biosynthetic pathway
The formation of nucleotide hexosamines, primarily UDP-N-acetylglucosamine, constitutes the final step in the hexosamine biosynthetic pathway which provides substrates for the O-linked glycosylation of proteins. Glycoproteins that are either secreted from the cell or inserted into the plasma membrane undergo N-linked glycosylation. The O-linked glycosylation of nuclear and/or cytosolic proteins confers a signaling dimension to the hexosamine biosynthetic pathway.
Identifier: PW:0000559
Parent terms: is a glucose conversion pathway; is a hexosamine metabolic pathway
